Set: arachidonate epoxygenase activity
Species: Homo sapiens
Database: Harmonizome dataset GO Molecular Function Annotations 2025
Link: http://amigo.geneontology.org/amigo/term/GO:0008392
Set type: molecular function
Association: gene-molecular function associations from curated gene annotations
Measurement: association by literature curation

Genes (14):
CYP2A13, CYP2A6, CYP2A7, CYP2B6, CYP2C8, CYP2C9, CYP2E1, CYP2F1, CYP2J2, CYP2S1, CYP4A11, CYP4F12, CYP4F2, CYP4Z1
